Disease: congenital dyserythropoietic anemia type IVb
Species: Danio rerio
Database: Alliance of Genome Resources disease annotations
Description: A congenital dyserythropoietic anemia characterized by neonatal jaundice, hyperbilirubinemia, and severe congenital hemolytic anemia requiring transfusionn and that has material basis in homozygous or compound heterozygous mutation in the KLF1 gene on chromosome 19p13.13.
Identifier: DOID:0051002
Synonyms: CDAN4B; CDA, type IVb
Parent terms: is a congenital dyserythropoietic anemia
Evidence codes: IEA electronic annotation

Associated genes (1):
- klf1 (KLF transcription factor 1): implicated via orthology, IEA based on KLF1 (Hsa)
